Gene set: decreased myocardial fiber number
Species: Mus musculus (genes given as human orthologs)
Database: Harmonizome dataset MPO Gene-Phenotype Associations
Description: decreased number of the terminally differentiated, non-proliferative, cardiac muscle fibers, the multinucleated muscle cells of the heart (Mammalian Phenotype Ontology, MP_0004567)
Link: http://www.informatics.jax.org/searches/Phat.cgi?id=MP:0004567
Set type: phenotype
Association: gene-phenotype associations from phenotyping studies of knockout mice
Measurement: association by various assays depending on phenotype

Genes (13):
CALR, CLU, DES, FOXM1, GATA5, HEXIM1, HSD17B7, LMNA, SCN5A, SLC8A1, TERC, TGFBR3, VCL
